Organism: Mus musculus
Source: miEAA, miRPathDB GO Biological process mature

microRNAs (2):
mmu-miR-1948-3p mmu-miR-568

microRNA set: regulation of astrocyte differentiation
